Organism: Homo sapiens
Source: Harmonizome dataset CTD Gene-Disease Associations
Set type: disease
Association: gene-disease associations by manual literature curation
Measurement: association by literature curation

Genes (8):
TP63, PTHLH, LMNA, TFAP2B, ADAMTSL2, PAX3, SOX9, L1CAM

Gene set: Hand Deformities, Congenital
Link: http://ctdbase.org/detail.go?type=disease&acc=MESH:D006228
